Gene set: PMC6138639-41467 2018 6247 MOESM4 ESM.xlsx-S1 11 ZZZ3 ChIP-seq In shZZZ3-Genebody ZZZ3
Species: Homo sapiens
Database: Enrichr library Rummagene transcription factors
Study: PMC6138639
Set type: gene sets mined from supplementary tables of open-access papers
Resource: https://rummagene.com/

Genes (235):
ACOT9, ACSF3, ADAMTSL2, ADAP1, ADPRHL1, AGK, AGO3, AKAP8L, ALG10, ALG10B, ALG3, ANAPC5, APP, AQR, ARHGEF3, ARL6IP4, ASAP1, ATG5, ATPAF1, ATXN7L2, AURKAIP1, BANF1, BAZ2A, BLOC1S6, BMPR2,
BMS1, CACNA1A, CAPNS1, CCDC97, CCNC, CDC123, CDKN2A, CEP57L1, CFAP298, CHN2, COA6, COPS7B, COQ3, COQ4, CPLX2, CPNE8, CPPED1, CPSF1, CTDSP2, CUL4A, CYP2A13, CYP2A6, CYP2A7, CYREN, DCAF10,
DCHS2, DDX1, DENND1A, DLGAP4, DPAGT1, DPP9, DPYD, DRAP1, DRG2, EDC4, EFCAB7, EIF2D, EIF4E2, ERC1, EXD2, FAIM, FBXL15, FBXO22, FBXW8, GALNT4, GBA1, GBP1, GBP2, GBP3, GIPR,
GTF3C3, GTF3C5, GTPBP3, HCN2, HDAC8, HIGD2A, HIGD2B, HNRNPA1, HNRNPA1L2, HNRNPA1L3, HOXB3, IGHMBP2, INSR, INTS14, ISY1, ISY1-RAB43, JRK, KBTBD4, KIAA0586, LMAN2, LRRC49, LTN1, MAD2L2, MAN2C1, MBTPS2,
MECOM, MED18, MEIG1, MEIS2, METTL15, METTL15P1, METTL9, MKRN3, MLLT1, MPHOSPH10, MRPL1, MRPL13, MRPL16, MRPL30, MRPL44, MRPL48, MRPS18C, MRPS22, MTIF2, MTRF1, NAA20, NCOA2, NDUFB3, NGB, NMNAT1,
NOL8, NRN1, NRXN2, NSD2, NSFL1C, NTM, NUDCD3, NUMBL, NUP54, NXN, OPA1, ORC6, PDCD2, PDE1C, PDGFB, PEMT, PGAM5, PHB2, PHF21A, PIH1D2, PLA2G7, POC1B-GALNT4, POLR3B, PRKG1, PSMF1,
PTPN21, PUS10, RAB18, RAG2, RAP1GAP2, RAP2C, REPS1, RFX3, RNF6, RSPH3, RUNX1, RYR1, SCAND1, SDHAF3, SEC11A, SEC13, SELENOH, SENP5, SF3B6, SH3KBP1, SHARPIN, SIRAL2, SLC25A53, SLC27A5, SLC35A3,
SNRPB, SOX5, SPTBN1, SREK1IP1, ST6GALNAC6, STOML2, STX6, SWAP70, SYNPO, TARS1, TATDN3, TBC1D13, TBC1D19, TEDC1, THEM4, TMA16, TMEM129, TMEM242, TMEM41A, TMX4, TNPO1, TNPO3, TOR1AIP1, TOR1B, TRDMT1,
TRMU, TSEN15, TSSC4, TTC23L, TUT1, TXN2, UBA5, UBIAD1, USPL1, VPS45, VTI1A, WARS1, WDR36, YEATS2, ZC3HC1, ZFP62, ZMPSTE24, ZNF117, ZNF341, ZNF408, ZNF462, ZNF490, ZNF595, ZNF668, ZNF708,
ZNF710, ZNF716, ZNF718, ZNF726, ZNF728, ZNF732, ZNF790, ZNF846, ZNF90, ZSCAN22
